regulation of ecdysteroid metabolic process
Drosophila melanogaster, Gene Ontology annotations

Any process that modulates the frequency, rate or extent of the chemical reactions and pathways involving ecdysteroids, a group of polyhydroxylated ketosteroids which initiate post-embryonic development, including the metamorphosis of immature forms and the development of the reproductive system and the maturation of oocytes in adult females.

Identifier: GO:0007553
Synonyms: regulation of ecdysteroid metabolism
Parent terms: is a regulation of ketone metabolic process; is a regulation of steroid metabolic process; is a regulation of hormone metabolic process
Regulates: regulates ecdysteroid metabolic process
Child terms with annotated genes: regulation of ecdysteroid biosynthetic process (6)
Aspect: biological process
Evidence codes: IEA electronic annotation; IMP mutant phenotype

Genes annotated directly (1):
- Eip75B (Ecdysone-induced protein 75B): involved in, IMP PMID:12194852; IEA

Further genes annotated to more specific terms (6):
- Fdx1 (Ferredoxin 1)
- ouib (ouija board)
- fh (frataxin)
- Ptth (Prothoracicotropic hormone)
- Fdx2 (Ferredoxin 2)
- eIF4EHP (eukaryotic translation initiation factor 4E homologous protein)
